abolished protein localization to Cdr2 medial cortical node complex
Schizosaccharomyces pombe, PomBase single-locus phenotype annotations

A cell phenotype observed in the vegetative growth phase of the life cycle in which the localization of a protein to the Cdr2 medial cortical node complex does not occur.

Identifier: FYPO:0006721
Synonyms: abolished protein localisation to Cdr2 medial cortical node complex; protein localization to Cdr2 medial cortical node complex abolished; protein localization to Cdr2 medial cortical node complex abolished during vegetative growth
Parent terms: is a abolished protein localization during vegetative growth

Genes whose perturbation gives this phenotype (1):
- cdr1 (serine/threonine protein kinase (NIM1 family) Cdr1/Nim1): cdr1(1-460) (partial_amino_acid_deletion, Overexpression, microscopy) PMID:28924043; cdr1delta460-482 (partial_amino_acid_deletion, Overexpression, microscopy) PMID:28924043
